GNAI2
Homo sapiens, Harmonizome dataset Pathway Commons Protein-Protein Interactions

guanine nucleotide binding protein (G protein), alpha inhibiting activity polypeptide 2. The protein encoded by this gene is an alpha subunit of guanine nucleotide binding proteins (G proteins). The encoded protein contains the guanine nucleotide binding site and is involved in the hormonal regulation of adenylate cyclase. Several transcript variants encoding different isoforms have been found for this gene. [provided by RefSeq, Sep 2013] (NCBI Entrez Gene Database, 2771)

Link: http://www.ncbi.nlm.nih.gov/gene/2771
Set type: interacting protein
Association: protein-protein associations from low-throughput or high-throughput protein-protein interaction data
Measurement: association by data aggregation

Genes (1201):
AAR2, AARS1, ABCC1, ABCC8, ABCD1, ABCG2, ABR, ACAP2, ACLY, ACOT11, ACOT8, ACTB, ACTG1, ACTG2, ACTN1, ACTN2, ACTN3, ACTN4, ACTR1A, ACTR3, ADAM10, ADCY1, ADCY10, ADCY2, ADCY3,
ADCY4, ADCY5, ADCY6, ADCY7, ADCY8, ADCY9, ADK, ADORA1, ADRA2A, ADRA2B, ADRA2C, ADRB2, ADRM1, AFG3L2, AGK, AGPAT5, AGTR2, AHCY, AHNAK, AIDA, AIMP1, AKAP5, AKT1, AKT1S1, ALAD,
ALDH18A1, ALDH1L2, ALDH2, ALDOA, ALPG, ALPP, ANAPC1, ANAPC2, ANAPC4, ANAPC7, ANKRD11, ANPEP, ANXA1, ANXA11, ANXA2, ANXA3, ANXA4, ANXA5, ANXA6, ANXA7, ANXA8, ANXA8L1, ANXA9, AP1B1, AP1G1,
AP1M2, AP2A1, AP2B1, AP3B1, AP3D1, APCS, APEH, AR, ARAP1, ARCN1, ARF1, ARF4, ARHGAP35, ARHGAP4, ARHGAP8, ARHGEF10L, ARHGEF2, ARHGEF7, ARL1, ARL2, ARL6IP1, ARL8A, ASAH1, ASPSCR1, ATAD1,
ATAD3A, ATAD3C, ATG5, ATG7, ATL3, ATM, ATP1A1, ATP1A2, ATP1A3, ATP1A4, ATP2A1, ATP2A2, ATP2A3, ATP2B1, ATP2B2, ATP2B3, ATP2B4, ATP4A, ATP5F1A, ATP5F1B, ATP6V0C, ATP6V0D1, ATP6V1A, ATP6V1B2, ATP6V1C1,
ATP6V1C2, ATP6V1D, ATP6V1E1, ATP6V1G1, ATP6V1H, ATXN10, BABAM2, BAG6, BAZ1A, BAZ1B, BCAP29, BCAP31, BCAR1, BCCIP, BEGAIN, BET1, BIN1, BLK, BLOC1S5, BLOC1S6, BSG, BUB3, BZW2, C1QBP, C5AR1,
CA2, CAB39, CACYBP, CADPS2, CALM1, CALR, CAMK2A, CAMK2D, CAND1, CANX, CAP1, CAPN2, CAPZA1, CAPZA2, CARD9, CARS1, CASK, CASR, CAT, CAV1, CBX1, CCDC50, CCNA2, CCNB1, CCNB2,
CCND1, CCNO, CCR5, CCT2, CCT3, CCT5, CCT6A, CCT7, CCT8, CD109, CD247, CD276, CD3D, CD3E, CD3G, CD4, CD44, CD55, CD59, CDC23, CDC25C, CDC27, CDC37, CDC42, CDC42BPB,
CDC5L, CDH1, CDIPT, CDK1, CDK17, CDK4, CDK5, CDKN1B, CDKN1C, CENPV, CEP170, CEP76, CFL1, CFTR, CHCHD3, CHD3, CHD4, CHI3L1, CHMP1A, CHMP1B, CHMP2A, CHMP5, CHP1, CHRM1, CISD2,
CKAP4, CKAP5, CKS1B, CKS2, CLGN, CLINT1, CLTA, CLTC, CNN2, CNOT10, CNOT11, CNOT3, CNP, CNPY3, CNR1, COG3, COG4, COG5, COG7, COLGALT1, COMMD3, COPA, COPB1, COPB2, COPE,
COPG1, COPG2, COPZ1, CORO1C, CORO7, CPM, CPNE1, CPNE3, CPS1, CPSF6, CPT1A, CSDE1, CSE1L, CSNK1A1, CSNK1A1L, CSNK2A2, CSPG4, CSTF3, CTNNB1, CTNND1, CTPS1, CTPS2, CUL4A, CUL4B, CXCR1,
CXCR2, CXCR3, CXCR4, CXCR5, CYC1, CYFIP1, CYFIP2, CYRIA, CYRIB, CYSTM1, DAB2, DAG1, DARS1, DCTN1, DCTN2, DCTN3, DCTN4, DDB1, DDOST, DDX3X, DDX5, DGKK, DGKQ, DHCR24, DHCR7,
DHRS2, DHX15, DHX30, DHX9, DIAPH1, DIDO1, DLST, DNAJA1, DNAJA2, DNAJC9, DNM1, DNM1L, DNM2, DNM3, DNMBP, DOCK1, DOCK2, DOCK5, DOCK6, DOCK8, DPYSL2, DRD2, DSG2, DST, DUSP3,
DYNC1H1, DYNC1I2, DYNC1LI2, ECSIT, EDNRA, EEF1B2, EEF1D, EEF1G, EEF2, EFTUD2, EGFR, EHD1, EHD4, EIF2B1, EIF2B2, EIF2B3, EIF2B4, EIF2B5, EIF2D, EIF3B, EIF3C, EIF3D, EIF3E, EIF3F, EIF3H,
EIF3I, EIF3K, EIF3M, EIF4A1, EIF4A2, EIF4G1, EIF4G3, ELMO1, ELMO2, ELMO3, ENG, ENO1, EPB41L2, EPCAM, EPHA2, EPS8, EPS8L2, EPS8L3, ERGIC1, ERGIC3, ERLIN1, ERLIN2, ESPL1, ESR1, ESYT1,
ESYT2, EXOC1, EXOC2, EXOC3, EXOC4, EXOC5, EXOC6, EXOC7, EXOC8, EYA1, EYA2, EZR, F10, F13A1, F2R, F8, F9, FAF2, FAR1, FARSB, FASN, FCN1, FCN2, FCN3, FDFT1,
FGD4, FGR, FKBP1A, FKBP8, FLNA, FLNB, FLOT1, FLOT2, FNBP1L, FOLR1, FPR1, FRMPD3, FYN, GAA, GALK1, GAPDH, GARS1, GART, GBF1, GCLM, GCN1, GDI1, GDI2, GFPT1, GFPT2,
GIGYF2, GLI1, GLYR1, GMPS, GNA11, GNA12, GNA13, GNAI1, GNAI3, GNAL, GNAO1, GNAQ, GNAS, GNAT1, GNAT2, GNAT3, GNB1, GNB2, GNB4, GNG12, GOLIM4, GOLPH3, GOPC, GOSR1, GOSR2,
GPR39, GPRC5A, GPSM1, GPSM2, GRB2, GRIPAP1, GRK1, GRK2, GRK3, GRK4, GRK5, GRK6, GRK7, GSK3B, H2BC7, HADHA, HADHB, HARS1, HAT1, HAUS1, HAUS2, HAUS3, HAUS4, HAUS5, HAUS6,
HAUS7, HAUS8, HCFC1, HCK, HCLS1, HCN1, HCN2, HCN3, HCN4, HEATR3, HGS, HLA-A, HLA-C, HLA-DRA, HLA-DRB1, HNRNPA0, HNRNPA1, HNRNPA1L2, HNRNPA2B1, HNRNPCL1, HNRNPD, HNRNPH1, HNRNPM, HNRNPR, HNRNPU,
HOOK1, HRAS, HRG, HSBP1, HSP90AA1, HSP90AA2P, HSP90AA4P, HSP90AB1, HSP90AB2P, HSP90AB4P, HSP90B1, HSPA1B, HSPA5, HSPA8, HSPA9, HSPD1, HSPH1, HTT, IARS1, IARS2, IDE, IDH1, IDH2, IGF1R, IKBIP,
IKBKB, IKBKG, IL1RAPL1, ILKAP, IMMT, IMPDH2, INS, IPCEF1, IPO5, IPO7, IPO8, IPO9, IQGAP1, IQGAP2, IQGAP3, IRS4, IST1, ITCH, ITGA5, ITGB1, ITGB2, ITM2C, ITPR1, ITPR2, ITPR3,
JAK1, JCHAIN, KARS1, KCNJ11, KCNJ3, KCNJ5, KCNJ6, KCNJ9, KCTD12, KHSRP, KIF1A, KIF20B, KIF24, KIF2A, KIF4A, KIF5A, KIF5B, KIF5C, KIFC1, KLC1, KLC2, KLC4, KNG1, KPNB1, KTN1,
L1CAM, LAMP1, LANCL1, LARS1, LCK, LCP1, LDHA, LGALS1, LGALS3, LGALS3BP, LGALS4, LGMN, LGR5, LHB, LHCGR, LIN7C, LMAN2, LMO7, LPAR1, LPAR3, LPCAT1, LPCAT2, LRCH4, LRP10, LRPPRC,
LRRC59, LRRC8C, LRRFIP2, LRRK2, LTB4R, LYN, LYPD3, M6PR, MAD1L1, MAD2L1, MAP2K3, MAP2K4, MAP3K3, MAPK1, MAPK14, MAPK3, MAPK7, MAPK8, MAPK8IP3, MAPKAPK3, MAPRE1, MARK2, MARS1, MASP1, MASP2,
MBL2, MCF2, MCM2, MCM4, MCM6, MDFI, MDH1, MISP, MME, MOGS, MOSPD2, MPZL1, MRGPRX1, MS4A5, MSH2, MTA2, MTHFD1, MTNR1A, MTNR1B, MTOR, MUC13, MUC2, MVP, MYG1, MYH10,
MYH9, MYL12A, MYL6, MYO1E, MYO1F, MYO7B, MYOF, NAGK, NANS, NAPG, NCAPG, NCF1, NCF2, NCF4, NCKAP1L, NCSTN, NDUFS1, NEDD1, NEK9, NEXN, NFATC2, NFATC3, NGB, NIBAN1, NIBAN2,
NOMO1, NONO, NOS3, NPM1, NRAS, NRBP1, NRDC, NSF, NSMCE3, NSUN2, NUCB1, NUCLEOLIN, NUDC, NUMA1, NUP50, OGDH, OGDHL, OLA1, OPLAH, OPRD1, OPRM1, OSBP, OSBPL10, OTULINL, P2RY12,
P4HB, PABPC1, PABPC3, PABPC4, PACSIN3, PAICS, PALM2AKAP2, PAN2, PCBP1, PCBP2, PCM1, PDCD4, PDCD6, PDCD6IP, PDHA1, PDHB, PDIA6, PDLIM7, PDS5A, PDS5B, PF4, PFKL, PFKP, PGAM5, PGK1,
PGRMC1, PHB1, PHB2, PHGDH, PI4KA, PIK3C2B, PIK3R1, PIN1, PITPNA, PITPNB, PKM, PKMYT1, PKN2, PLA2G4A, PLA2G4B, PLAA, PLCG1, PLD2, PLEC, PLEK2, PLEKHA2, PLEKHA5, PLEKHA6, PLEKHA7, PLEKHF2,
PLEKHG3, PLEKHH1, PLG, PLIN3, PLK1, PLOD1, PLS1, PLS3, PLSCR1, PLXNB2, POC1A, POC1B, POLD1, PPA2, PPFIA3, PPIA, PPL, PPM1A, PPM1G, PPP1CA, PPP1CB, PPP1CC, PPP1R12A, PPP1R7, PPP1R9B,
PPP2CA, PPP2CB, PPP2R2A, PPP3CB, PPP4R3A, PPP5C, PPT1, PRAF2, PRKAB1, PRKACA, PRKACB, PRKAG1, PRKAR1A, PRKAR1B, PRKAR2A, PRKAR2B, PRKCA, PRKCB, PRKCD, PRKCE, PRKCG, PRKDC, PRMT1, PRMT5, PROCR,
PRPF8, PRR4, PSAT1, PSEN1, PSMB5, PSMC3, PSMC4, PSMC5, PSMC6, PSMD1, PSMD11, PSMD12, PSMD13, PSMD14, PSMD2, PSMD3, PSMD6, PSMD7, PTK2, PTK2B, PTP4A1, PTPN1, PTPN11, PTPRU, PXN,
QARS, RAB10, RAB11B, RAB13, RAB14, RAB17, RAB18, RAB19, RAB1A, RAB21, RAB23, RAB2A, RAB33B, RAB35, RAB3GAP1, RAB43, RAB5A, RAB5B, RAB5C, RAB6A, RAB7A, RAB8A, RAB9A, RABAC1, RABEP1,
RABL3, RABL6, RAC1, RACGAP1, RACK1, RAI14, RALA, RALB, RAN, RANBP1, RANBP17, RANGAP1, RAP1A, RAP1GDS1, RAP2B, RAPGEF3, RAPGEF4, RARS1, RASD1, RASGRP2, RASL11A, RBBP4, RBMX, RBX1, RCN1,
RCN2, RECQL4, REPS1, RGS1, RGS10, RGS11, RGS12, RGS13, RGS14, RGS16, RGS17, RGS18, RGS19, RGS2, RGS20, RGS21, RGS3, RGS4, RGS5, RGS6, RGS7, RGS8, RGS9, RHEB, RHOA,
RHOB, RHOC, RHOT1, RHOT2, RIC8A, RIF1, RIMS1, RINT1, RMND1, RNF2, RNH1, RNPEP, RPA2, RPL11, RPL17, RPL18, RPL22, RPL5, RPL7, RPL7A, RPLP0, RPLP1, RPS10, RPS12, RPS13,
RPS18, RPS19, RPS24, RPS3A, RPS4X, RPS6, RPS6KA1, RPS6KA2, RPS6KA3, RPS6KA5, RPS7, RPS8, RPS9, RPSA, RRAS2, RRM1, RSF1, RSU1, RTN3, RTN4RL2, SACK1B, SACK1H, SACM1L, SAR1A, SART3,
SCAMP1, SCAMP2, SCAMP3, SCARB2, SCCPDH, SCFD1, SCFD2, SCP2, SCRN1, SCYL1, SDF4, SDHA, SEC22B, SEC23A, SEC23B, SEC31A, SEC61A1, SEC61B, SEC63, SEL1L, SEPTIN10, SEPTIN11, SEPTIN14, SEPTIN2, SEPTIN7,
SEPTIN8, SEPTIN9, SERPINB5, SERPINB8, SERPINH1, SF3A1, SFT2D3, SFXN3, SGK3, SH3BGRL2, SH3BP1, SHB, SIGMAR1, SKP1, SKP2, SLC1A5, SLC25A12, SLC25A13, SLC25A24, SLC25A33, SLC30A9, SLC3A2, SLC7A5, SMAD2, SMAD4,
SMARCB1, SMC1A, SMC2, SMC3, SMC4, SMO, SNAP23, SNAP25, SNAP29, SNF8, SNPH, SNRNP200, SNRNP40, SNX1, SNX12, SNX13, SNX14, SNX2, SNX3, SNX4, SNX5, SNX9, SORL1, SPARC, SPECC1,
SPECC1L, SPHK1, SPRR2A, SPRR2B, SPRR2E, SPTAN1, SPTBN1, SPTBN2, SQOR, SQSTM1, SRC, SRPRA, SRSF1, SSBP1, SSRP1, STAG1, STAM, STAMBPL1, STARD10, STARD5, STAT1, STAT3, STEAP3, STOM, STOML2,
STX11, STX12, STX16, STX17, STX18, STX19, STX1A, STX1B, STX3, STX4, STX5, STXBP1, STXBP2, STXBP3, SUMO2, SUN2, SURF4, SVIL, SWAP70, SYK, SYNCRIP, SYNE2, SYNJ2BP, SYT5, TACC2,
TAGLN2, TAP1, TAP2, TARS1, TBC1D4, TBXA2R, TCP1, TEC, TECR, TFRC, TIMM50, TJP1, TJP2, TLN1, TLN2, TM9SF1, TMED10, TMEM33, TMOD3, TMPO, TNFAIP8, TNPO1, TNPO2, TOM1, TP53BP2,
TPM1, TPM2, TPM3, TPP1, TPX2, TRAP1, TRAPPC3, TRAPPC4, TRIM24, TRIM28, TRIM29, TRIM69, TRIP13, TRRAP, TSHR, TTC1, TUBA1A, TUBA4A, TUBAL3, TUBB, TUBB1, TUBB3, TUBB4A, TUBB8, TUBG1,
TUFM, TXLNA, TXLNG, TYMP, UBA1, UBA7, UBB, UBC, UBE3C, UCHL3, UHRF1, ULK3, UNC93B1, UQCRC2, URGCP, USE1, USH1C, USP15, USP8, USP9X, VAC14, VAMP1, VAMP2, VAMP3, VAMP7,
VAMP8, VAPA, VAPB, VARS1, VASP, VAV2, VCP, VDAC1, VDAC2, VDAC3, VIM, VIPAS39, VPS16, VPS18, VPS25, VPS26A, VPS28, VPS29, VPS33A, VPS33B, VPS35, VPS36, VPS37B, VPS4A, VPS4B,
VPS51, VTA1, VTI1A, VTN, WASF2, WASHC2A, WASHC5, WASL, WDR77, WEE1, XPO1, XPO4, XPO7, XPOT, XRCC4, XRCC5, XRCC6, YBX1, YES1, YWHAQ, ZFPL1, ZFYVE1, ZMPSTE24, ZW10, ZWILCH,
ZWINT
